Caffeine (HMDB01847)
Homo sapiens, Enrichr library HMDB Metabolites

Set type: enzymes and proteins linked to a metabolite
Resource: http://www.hmdb.ca/downloads

Genes (26):
- ADORA1 (adenosine A1 receptor)
- ADORA2A (adenosine A2a receptor)
- CYP19A1 (cytochrome P450 family 19 subfamily A member 1)
- CYP1A1 (cytochrome P450 family 1 subfamily A member 1)
- CYP1A2 (cytochrome P450 family 1 subfamily A member 2)
- CYP1B1 (cytochrome P450 family 1 subfamily B member 1)
- CYP2A13 (cytochrome P450 family 2 subfamily A member 13)
- CYP2A6 (cytochrome P450 family 2 subfamily A member 6)
- CYP2A7 (cytochrome P450 family 2 subfamily A member 7)
- CYP2B6 (cytochrome P450 family 2 subfamily B member 6)
- CYP2C19 (cytochrome P450 family 2 subfamily C member 19)
- CYP2C8 (cytochrome P450 family 2 subfamily C member 8)
- CYP2C9 (cytochrome P450 family 2 subfamily C member 9)
- CYP2D6 (cytochrome P450 family 2 subfamily D member 6 (gene/pseudogene))
- CYP2E1 (cytochrome P450 family 2 subfamily E member 1)
- CYP2F1 (cytochrome P450 family 2 subfamily F member 1)
- CYP2J2 (cytochrome P450 family 2 subfamily J member 2)
- CYP2S1 (cytochrome P450 family 2 subfamily S member 1)
- CYP3A4 (cytochrome P450 family 3 subfamily A member 4)
- CYP3A43 (cytochrome P450 family 3 subfamily A member 43)
- CYP3A5 (cytochrome P450 family 3 subfamily A member 5)
- CYP3A7 (cytochrome P450 family 3 subfamily A member 7)
- CYP4B1 (cytochrome P450 family 4 subfamily B member 1)
- CYP4X1 (cytochrome P450 family 4 subfamily X member 1)
- CYP4Z1 (cytochrome P450 family 4 subfamily Z member 1)
- PDE4B (phosphodiesterase 4B)
